Organism: Homo sapiens
Source: Enrichr library Rummagene kinases
Set type: gene sets mined from supplementary tables of open-access papers
Resource: https://rummagene.com/

Genes (49):
ACTN1, AFMID, AHI1, AMOT, ARHGAP32, ASRGL1, CBX3, CCL15, CCL20, CCL23, CDADC1, EPHX2, FAM117A, FEV, GADD45B, GCNT2, GCSH, GFRA2, GNAZ, GPM6B, HBS1L, ITGAE, LDLRAD3, LEF1, MALL,
MAP4K4, MT1X, MT2A, MTM1, NAV1, NDRG2, NUCB2, NUP88, PABIR2, PAPSS2, PBLD, POGLUT2, PPARGC1B, PPAT, RDH5, RETSAT, RGS12, SLC25A23, SLC35A3, SMIM11, STXBP1, STXBP4, TEX30, TFCP2L1

Gene list: PMC4060771-170289.f1.pdf-308-PKN3 PKN3
Study: PMC4060771
